Organism: Homo sapiens
Source: ChEA3 tissue library, lung
Content: genes co-expressed with the factor in samples of this tissue

Co-expressed genes (300):
ACTR3P2, YWHAZP7, RP11-289K10.1, RP11-304C16.3, RP11-478C6.4, RP3-452M16.1, RP11-93O14.1, RP11-275I14.2, EEF1B2P5, RP11-224O19.5, ARL5AP4, RP11-8P13.1, TUBAP4, PABPN1L, BPIFA3, RP11-480N24.4, EDDM3DP, CTD-2224J9.4, HNRNPA1P56, PKMP4, RP4-533D7.3, OR6M1, C12orf71, TMSB10P2, RP11-736I10.2,
CTD-3131K8.1, SPDYE17, CYP2AB1P, HNRNPKP1, ARMH3, CTB-2L9.1, AC069063.2, EQTN, RPL21P38, PTGES3P3, YWHAEP5, AF224669.3, RP11-343H5.4, RPL10P14, RP11-466F5.4, HMGN2P9, MMP21, ATP8A2P3, RP1-181J22.1, RPS27P25, RP11-57G10.1, CTA-313A17.3, RP3-323K23.3, AC007563.4, F8A2,
CTC-360J11.4, RP11-85G20.1, SHLD2P2, RP11-175B9.2, RP11-283C24.2, NTAN1P2, RP11-613H2.2, RPS15AP5, AC008065.1, MON1A, SFT2D3, RP11-152C15.1, RPL9P3, RP5-1174J21.2, CH17-264B6.4, RP1-152L7.9, PRAMENP, AC104451.2, FRG2C, RPL21P24, HLA-DRB2, RPS4XP11, RP11-269M20.1, OR7A17, RP1-22N22.1,
RP11-120J4.1, HMGN2P4, AC104389.32, RP11-407P2.1, ALDOAP1, KRT17P4, RP11-734E19.1, RP11-536P16.5, RPL21P110, ZNF17, RP11-266L9.4, AL022397.1, GAPDHP23, AP001052.1, ADAMTS13, RPL9P25, MT1H, AP000687.1, PRDM12, PELI3, RP11-129B9.1, MTMR14, SPDYE3, HLA-U, CFAP95,
CLIC1P1, CCDC74BP1, CTD-3236F5.1, UNC93B6, LRRC37A7P, AC004980.9, CTD-2349B8.1, PPP1R2B, G6PC1, PPP1R3E, DYNLL1P3, RP11-9D8.1, RP5-882O7.4, RP11-192C21.1, AC017079.4, KCNIP3, RP11-451M19.2, CTB-159G17.3, C9orf153, MCRS1, RP11-193E15.4, TRGJP2, MORF4L1P1, SC22CB-1E7.1, CDK4P1,
GAPDHP31, AC104634.3, EEF1DP1, RP11-114H23.3, RP11-529H20.3, RP11-415K20.1, FTLP5, TGFBR3L, LA16C-17H1.3, PMS2P5, NOL3, CELA2A, GPD2, HNRNPKP4, RPL21P44, RP11-302F12.1, EEF1A1P2, SNTG2, RP11-136I14.3, LYL1, GAPDHP74, RP11-481E4.1, GPR132, CLK4, TRAV39,
AC007679.1, RP11-365F18.1, RP11-516A11.1, SUPT20HL1, GAPDHP1, NPB, LDHAP5, TRGV10, CTD-2301A4.3, AC002075.4, RP11-597D13.7, RP11-30K9.1, PMS2P9, LDHAP3, RP11-140L24.3, GAPDHP25, RP11-307E17.11, KRT26, AC092155.1, IRGM, RP3-340B19.2, RP11-234B24.6, KRT8P24, HMGN2P17, NUDC,
RPL21P18, RPL39P5, ZNF260, PGLYRP2, RP11-85G20.2, MESP2, MFSD6, TUBA5P, RPL23AP37, RP11-144L1.8, DCK, RP11-73B8.1, CTD-2313J17.3, RP11-500M8.7, RP11-216N14.7, HNRNPA1P21, GAPDHP38, RPL13AP7, ARL14EP, TAS2R4, GAPDHP71, NANOGNB, NINJ1, RP11-267J23.1, RWDD1,
RASAL1, RP5-1056L3.3, P2RX3, GADD45G, YWHAZP2, PMS2P3, AC093826.1, RP11-302B13.5, EEF1GP1, TBL1X, FTLP14, RP11-777J24.1, RP11-762H8.2, C3orf85, PPP1R7, SPDYE2B, F8A3, ACO2, HDDC3, RP11-734J24.1, ALDOC, GOLGA7, AC006386.1, AC012005.1, GAPDHP29,
PSMD10P2, CCL22, RP11-209M4.1, ENO1P1, ARHGAP42P4, IQCF3, ADCYAP1, VENTXP4, RPS18P12, NDUFA9, AL691477.1, CHMP6, RP11-941H19.1, OR1AB1P, RP3-393E18.1, LIM2, RP11-112N19.2, C5orf22, PGK1P2, RP11-69L16.5, CTD-2192J16.15, CBFB, RP11-51O6.1, VBP1, TAMALIN,
RPL12P16, CTD-2014B16.2, RP11-872D17.8, GVQW1, NRBF2P4, LDHAP7, RPL21P28, H3P36, CLEC17A, RP11-778D9.4, VMA22, PCOLCE2, MROH2A, DEPDC4, FTLP2, RP4-539M6.19, LDHAP4, RP1-228H13.1, PYGM, EIF5P1, TPI1P1, RP11-366M4.1, SCN11A, SLC25A41, RP11-346C16.4,
ZNF143, AC090804.1, RP11-244E17.1, EXOSC1, CSNK2B, TRIM63, RPL21P39, GPR108, RP11-411B6.6, JMJD4, SCFD2, FAM89B, RPL13AP25, NACA3P, XXBAC-BPG116M5.17, RPS2P55, FTH1P1, FTH1P21, RP11-389O22.4, PAM16, YBX1P2, SYCP2L, FAM9B, RP11-204C16.4, LZTR1

Transcription factor: POU3F1 (POU class 3 homeobox 1)
